Organism: Mus musculus
Source: miEAA, miRTarBase mature

microRNAs (22):
mmu-miR-10a-5p, mmu-miR-10b-5p, mmu-miR-1194, mmu-miR-1195, mmu-miR-1199-5p, mmu-miR-1928, mmu-miR-221-3p, mmu-miR-222-3p, mmu-miR-290a-5p, mmu-miR-292a-5p, mmu-miR-3089-5p, mmu-miR-339-5p, mmu-miR-363-5p, mmu-miR-376c-3p, mmu-miR-381-3p, mmu-miR-5135, mmu-miR-539-3p, mmu-miR-665-3p, mmu-miR-673-3p, mmu-miR-706, mmu-miR-804, mmu-miR-876-5p

microRNA set: Tox4
